# PD139250

Organism: Homo sapiens
Source: Probes & Drugs

Targets (4):
- MURE: covalent
- MURB: covalent
- CAVIN4 (caveolae associated protein 4): covalent
- MURD: covalent
